Organism: Gallus gallus
Source: Gene Ontology annotations
Aspect: molecular function
Evidence codes: IBA biological aspect of ancestor; IEA electronic annotation; ISS sequence or structural similarity

Genes annotated directly: enables, IEA (90):
A0A8V0YDX6 A0A8V0ZRK3 A0A8V1ABB1 ARF1 CDC42 HRAS KRAS LOC107056274 LOC770492 NRAS RAB10L RAB11A RAB11AL RAB11B RAB12 RAB15 RAB17 RAB18L RAB19 RAB20 RAB21 RAB22A RAB23 RAB24 RAB26
RAB27A RAB28 RAB30 RAB31 RAB32 RAB34 RAB35 RAB36 RAB37 RAB38 RAB39A RAB3A RAB3B RAB3C RAB40B RAB40C RAB41 RAB43 RAB44 RAB5A RAB7A RAB7L1 RAB8B RAB9A RAB9B
RABL2A RABL3 RABL6 RAC1 RAC2 RAC3 RALA RALB RAN RAP1A RAP1B RAP2A RAP2B RASEF RASL10B RASL11A RASL11AL RASL11B RASL12 RERGL RHOA RHOB RHOBTB1 RHOBTB2 RHOC
RHOD RHOF RHOG RHOG2 RHOH RHOJ RHOQ RHOU RHOV RIT1 RIT2 RND2 RND3 SAR1A SAR1B

Genes annotated directly: enables, IBA (9):
GNA14, GNAI2, GNAI3, GNAT3, GNAZ, GNG11, GNG5, GNG7, GNGT2

Genes annotated directly: enables, IBA; IEA (5):
- GNA12 (G protein subunit alpha 12)
- GNAL (G protein subunit alpha L)
- GNAI1 (G protein subunit alpha i1)
- GNA13 (G protein subunit alpha 13)
- GNAT2 (G protein subunit alpha transducin 2)

Genes annotated directly: enables, IEA; ISS (10):
- RAB10 (RAB10, member RAS oncogene family)
- RAB5B (RAB5B, member RAS oncogene family)
- RAB5C (RAB5C, member RAS oncogene family)
- ARF6 (ADP ribosylation factor 6)
- RAB8A (RAB8A, member RAS oncogene family)
- RAB18 (RAB18, member RAS oncogene family)
- RAB6A (RAB6A, member RAS oncogene family)
- RAB33B (RAB33B, member RAS oncogene family)
- RAB14 (RAB14, member RAS oncogene family)
- RAB2A (RAB2A, member RAS oncogene family)

GO term: G protein activity
A molecular function regulator that cycles between active GTP-bound and inactive GDP-bound states. In its active state, binds to a variety of effector proteins to regulate cellular processes. Intrinsic GTPase activity returns the G protein to its GDP-bound state. The return to the GDP-bound state can be accelerated by the action of a GTPase-activating protein (GAP).
Identifier: GO:0003925
Synonyms: signaling G protein activity
Parent terms: is a GTPase activity; is a molecular function regulator activity
